Organism: Sus scrofa
Source: Gene Ontology annotations
Aspect: molecular function
Evidence codes: IEA electronic annotation

Genes annotated directly (1):
- CRYM (crystallin mu): enables, IEA

GO term: pyrroline-2-carboxylate reductase activity
Catalysis of the reaction: L-proline + NAD(P)+ = 1-pyrroline-2-carboxylate + NAD(P)H + H+.
Identifier: GO:0050241
Parent terms: is a oxidoreductase activity, acting on the CH-NH group of donors, NAD or NADP as acceptor
